# connective tissue development

Organism: Homo sapiens
Source: Harmonizome dataset GO Biological Process Annotations 2025
Set type: biological process
Association: gene-biological process associations from curated gene annotations
Measurement: association by literature curation

The progression of a connective tissue over time, from its formation to the mature structure. (Gene Ontology, GO_0061448)

Genes (42):
ABHD15, ARID5B, ATP7A, CD44, CHI3L1, COL11A2, COL2A1, CREB3L2, DDRGK1, DYRK1B, GDF2, GHRL, HES5, HOXD3, HYAL2, HYAL3, IHH, IL17F, ITGB8, LRP5, NAMPT, NFATC2, PGRMC2, PKD1, RORC,
SCX, SH3PXD2B, SLC39A13, SNORC, SOX5, SOX6, SOX8, SOX9, SPAM1, SPTLC2, SULF1, SULF2, TRIP11, VPS13B, XBP1, ZBTB16, ZNF516

Link: http://amigo.geneontology.org/amigo/term/GO:0061448
